microRNA set: CSF1R
Species: Homo sapiens
Database: miEAA, NPInter mature

microRNAs (20):
hsa-miR-29b-1-5p, hsa-miR-24-2-5p, hsa-miR-585-3p, hsa-miR-3147, hsa-miR-455-3p, hsa-miR-365a-3p, hsa-miR-493-3p, hsa-miR-1183, hsa-miR-764, hsa-miR-761, hsa-miR-298, hsa-miR-182-3p, hsa-miR-4322, hsa-miR-142-3p, hsa-miR-1184, hsa-miR-762, hsa-miR-214-3p, hsa-miR-4280, hsa-miR-4330, hsa-miR-21-3p
